Organism: Mus musculus (genes given as human orthologs)
Source: Harmonizome dataset CellMarker Gene-Cell Type Associations
Set type: cell type
Association: gene-cell type associations by data aggregation
Measurement: association by data aggregation

Genes (9):
- ICOS (inducible T cell costimulator)
- PDCD1 (programmed cell death 1)
- IL10 (interleukin 10)
- CD3G (CD3 gamma subunit of T-cell receptor complex)
- CD3E (CD3 epsilon subunit of T-cell receptor complex)
- TNFRSF9 (TNF receptor superfamily member 9)
- LAG3 (lymphocyte activating 3)
- TNFRSF18 (TNF receptor superfamily member 18)
- CTLA4 (cytotoxic T-lymphocyte associated protein 4)

Gene set: Effector regulatory T(eTreg) cell_Small intestine_Mouse
Effector regulatory T(eTreg) cell cell from Small intestine tissue from Mouse (CellMarker)
